# 5'-(N(7)-methylguanosine 5'-triphospho)-[mRNA] hydrolase activity

Organism: Candidozyma auris
Source: Gene Ontology annotations
Aspect: molecular function
Evidence codes: IEA electronic annotation

Catalysis of the reaction: a 5'-end (N7-methyl 5'-triphosphoguanosine)-ribonucleoside in mRNA + H2O = a 5'-end phospho-ribonucleoside in mRNA + N7-methyl-GDP + H+.

Genes annotated directly (1):
- B9J08_000105: enables, IEA

Identifier: GO:0140933
Synonyms: m(7)GpppN-mRNA hydrolase activity
Parent terms: is a pyrophosphatase activity
